BACE-1 Inhibitor
Homo sapiens, Probes & Drugs

Targets (4):
- BACE1 (beta-secretase 1): inhibitor; biochemical pActivity 6.63; cellular pActivity 7.36
- BACE2 (beta-secretase 2): inhibitor; biochemical pActivity 6.62; cellular pActivity 6.88
- BCHE (butyrylcholinesterase): biochemical pActivity 7.84
- CTSD (cathepsin D): inhibitor; biochemical pActivity 6.35
